Organism: Homo sapiens
Source: DisGeNET, all sources
Class: Disease or Syndrome

Score below 0.1, mostly text-mined (8):
- IL10 (interleukin 10)
- TWIST1 (twist family bHLH transcription factor 1)
- ZNF35 (zinc finger protein 35)
- IFNA1 (interferon alpha 1)
- IFNA13 (interferon alpha 13)
- MMP2 (matrix metallopeptidase 2)
- MMP9 (matrix metallopeptidase 9)
- TIMP2 (TIMP metallopeptidase inhibitor 2)

Disease: Failed Back Surgery Syndrome
UMLS: C1963763
